# familial erythrocytosis 4

Organism: Homo sapiens
Source: Rat Genome Database disease ontology annotations
Evidence codes: EXP inferred from experiment; IAGP association of genotype and phenotype

A primary polycythemia that has material basis in autosomal dominant inheritance of gain-of-function mutations in the EPAS1 gene on chromosome 2p21.

Genes annotated directly (2):
- FBLN2 (fibulin 2): IAGP from ClinVar PMID:25741868
- EPAS1 (endothelial PAS domain protein 1): EXP from CTD; IAGP from ClinVar; IAGP from OMIM; 4 more

Identifier: DOID:0080339
Synonyms: ECYT4; EPAS1-RELATED CONDITION
Parent terms: is a primary polycythemia
